Organism: Homo sapiens
Source: GTRD 20.06 (part 3 of 9)
Method: at least one ChIP-seq meta-cluster of the factor in the promoter, -1000 to +100 bp from the transcription start site

Bound genes, continued:
EIF3D, ENSG00000235051, CXCL17, ENSG00000225118, APOC2, ENSG00000203706, AC010551.1, AC005304.1, POLD4, SP8, LMNB2, TPBG, ENSG00000269181, ENSG00000223714, B3GAT1, ENSG00000264914, PIK3CD-AS2, SLC31A2, GALC, TRIM58, ZNF543, ENSG00000258605, AL357673.2, RPS5, OSBP,
INHBB, LINC03146, MATK, UIMC1, C1orf198, TRPC4, GBF1, AC018766.1, ZNF487, MTFR2, AL645608.8, TEKT3, TOGARAM2, LAMP1, AL008635.1, SGCA, PPFIA3, LOC105369167, ENSG00000283619, NUP155, KLHL20, AC114956.1, LDLRAD3, EIF3J-DT, DNASE1L2,
PAWRP1, RSRP1, AC016526.4, CALN1, DHRS12, CCND1, CCDC3, SORD2P, SPCS3-AS1, DIAPH2, LINC00607, NEB, AC011595.2, MIR3922, COL8A1, CAPN7, LIFR-AS1, ENSG00000273724, EML4, PRMT3, PTH2R, ENSG00000274874, FGR, SNRPD3, ZNF420,
ZNF37BP, GCFC2, ZNF667, PDYN-AS1, ENSG00000214999, RNU6-2, DENND1C, ENSG00000236056, EXPH5, POLR1F, HGH1, CCDC126, LINC01484, FOXRED2, TP53BP2, C10orf105, FAM8A1, LOC124900275, ENSG00000258230, BEX3, DEMA1, KLHL27, ZNF573, MEF2C-AS2, KRT10,
MBIP, VXN, FAM110C, PBDC1, ENSG00000213383, TSC22D1, CHCHD2P1, EDC3, TPSAB1, AC011601.1, SYNJ2BP-COX16, DBNDD2, ENSG00000272381, ZNF532, RDX, NRM, TMCO4, HIPK1-AS1, REC8, GPR35, TROAP, CILK1, IRX6, PIAS3, TMEM198,
PSMB4, RDH10-AS1, ASAP3, HADHB, MLX, WEE1, HNRNPA1, DLG3-AS1, TUT7, ENSG00000253666, NKIRAS2, RRP8, ATP23, YIPF5, AL355075.3, BLOC1S4, SPTB, MTCO1P20, TUBB4BP2, MAP1B, TMEM145, METTL3, PRTFDC1, ENSG00000259709, STAT1,
SMG1, CFAP119, RNA5SP96, AL353708.1, ATP13A5, RNU1-8P, RPL22L1, ZNF184, CEP44, LINC03062, DDX10, GRHL3, AL137779.1, TMEM260, DISC1, CCDC137P1, RPGRIP1L, GOLPH3, ZNF570, TIMP1, DNAJB5, CSTF2T, RPS19BP1, AC108751.4, H2BC5,
AGPAT2, MMADHC, ENSG00000228201, ABCB10, ECHS1, AC007601.2, FOXF2, SRCAP, ENSG00000232412, ENSG00000237947, PHRF1, PSMA2, RNF114, LRRC7, IHH, PDXP, ZFP57, AC133550.3, ENSG00000226965, ENSG00000233639, AC040914.1, ENSG00000239969, B4GALT1, PI4KAP2, CHPF,
LYSMD1, LTF, AL034548.1, SNORD54, C22orf39, TMC7, MIR548AL, AC092117.1, NUDT21, KAT2A, CBLN3, CD3G, C2CD2, ANKRD36C, CBFB, IL10RB, EPB41L4A-DT, PRR5, FCGRT, GLRA1, TRIM27, ETFRF1, SNHG11, IL17RE, ENSG00000257355,
ENSG00000236617, RECQL5, TOR3A, TXNDC12, LTN1, IFTAP, ENSG00000182814, DPY19L4, GABPB1, METTL21A, ZNF433-AS1, ENSG00000230910, ZNF19, ENSG00000228839, PSMD7, AL137060.3, RMC1, LINC00861, PCED1B-AS1, WHSC1L2P, SNX33, TENT4B, AL049812.2, FBXO6, ENSG00000235945,
AC068473.5, DNAH8, KLF3, LOC124904478, LCP1, SUGT1-DT, LOC124900533, SLC25A12, SPOCK1, ATP6V1E2, C18orf54, DUX4L37, PHF20, MIR302CHG, AC004832.5, GPX1, PLEK2, WDR75, MIR6811, RASD2, TMEM169, SYNJ2BP, PITRM1, RABGGTA, PTCSC2,
TAF8, LOC105377543, PLAAT5, PRPSAP2, MORC4, ZNF689, SNORD58B, AL352984.1, ENSG00000257303, CDC42EP1, GDPD4, AHRR, MTF1, CDNF, IL32, STARD13-AS, AC007493.2, ECE1-AS1, AL160313.1, RPL17P41, AC016831.1, KIF1B, NOL4, ENSG00000233695, LMBRD2,
CCNB1IP1, AL121970.1, ENSG00000214796, ENSG00000275468, PIGO, NDUFS7, ENSG00000255059, ENSG00000255207, RANBP17, AC020922.4, STAG3L3, PNPLA6, ENSG00000248807, RRAD, ZNF266, HOXA13, GBGT1, DNAJC18, PLXNB3, NDUFAF6, MIR549A, ENSG00000272980, ENSG00000281676, CDH23, HAUS1,
ENSG00000225720, AFF2, LOC401442, PKD1L1, RUNX3, NCKAP1, AKAP7, EMX2OS, CTDP1-DT, LIMK1, MTHFD2, ERMN, SOX9-AS1, RTL10, TP53INP1, NFKBIE, LOC124904242, AC083841.3, MIR194-2HG, TKFC, RPEL1, ZDHHC12, NASP, LRRC41, ENSG00000238018,
SYNE1, ZNF334, SMAP2, ENSG00000264630, NDUFC2-KCTD14, POFUT4, EFHD1, GATD1-DT, ENSG00000259378, IDH3G, ZNF233, MAP9, ENSG00000251148, XPO4, CLDN9, TRNP1, DPY30, FERMT1, TBC1D8-AS1, EXOSC2, DYNC2I1, CD1C, ARFGEF1, SLC26A1, ZBTB45,
ZNF808, PRKD3, ZKSCAN5, ENSG00000235497, TOMM40, NEPRO-AS1, CIB1, TTC6, MARCHF7, UBA5, FAM124B, HLA-V, EEF1A1, BCKDK, TCF7L1, GORAB-AS1, DYM-AS1, TADA1, GNB3, NBPF3, AC004771.3, FBLN5, SH3TC2, AFMID, COMMD3-BMI1,
AC084864.1, PPP1R26, AC051619.7, RN7SL418P, SDK1, PTPMT1, WIF1, ARID2, LBX2, MSMO1, NIPA1, AL157762.1, NIBAN3, MAP4K1, KIFAP3, LINC01623, KIDINS220, NIF3L1, LARGE1, AC106791.2, ENSG00000281873, LOC100421400, ENSG00000258504, AC103853.2, AC090826.2,
AC007218.1, HNRNPAB, LINC00921, AL121985.1, SERPINB4, PAPSS1, SFT2D1, DGKQ, ZIC4, ENSG00000215447, AC004869.2, CRYZL2P, ADAMTS19, ZCCHC7, STOX2, ENSG00000216331, ENSG00000267653, GLG1, ENSG00000257345, AP001178.3, ENSG00000261226, PBRM1, SEMA3D, HEXIM2-AS2, FLI1,
AC244453.2, ARL2BPP10, ZNF324B, TKT, CLK3, ALKBH6, WDFY3, IFT74-AS1, ZBTB6, DCAF4, NDUFV1, FBLIM1, CAMP, APAF1, AP4E1, PPIL1, MYRF, PHKB, ZNF696, AL139420.2, AC119396.1, CLSPN, RPAP1, COPS5P2, NSL1,
RAD23A, ENSG00000229228, CPVL, PPP3CB, GGT1, SEC22B, SBF2-AS1, CCR6, AC068790.3, ORMDL3, ENSG00000273537, AC010320.3, PLA2G1B, ZNF229, ENSG00000251279, ANGEL1, TSLIG1, RRAGAP1, UBE2K, SLC35G1, ABCC13, RHBDF1, TICAM1, FKBP10, NPAS4,
ENSG00000280221, ZNF467, XRRA1, RN7SL121P, ING1, NTN5, CA11, PLEKHO1, DLAT, CARS2, AC119427.1, TRIM11-AS1, ENSG00000255198, LINC00261, AGFG2, HNRNPR, ENSG00000228141, TIMCC, PELATON, DCAF7, BCAR1, NUCB2, HHIP, ELN-AS1, HEXIM2,
GPR85, SAP25, H2AC6, AC020558.1, FA2H, DDAH1, ENSG00000260057, SLCO5A1, RGL1, AC136475.3, PCDHGC4, GSS, ACVR1, RAB33A, JADE1, TRAJ28, PILRA, ATP6V1G2-DDX39B, METAP1D, ENSG00000253653, AP003064.1, HOXA5, ISCA2, GOT1L1, Z93930.3,
DLGAP4, ENSG00000251405, TRAM2-AS1, ENSG00000283356, STKLD1, AC010768.4, AC092839.2, SEPTIN10, ENSG00000224669, MRNIP-DT, DUSP14, CTNNAL1, ENSG00000231441, AC104794.2, TP53RK, HSD11B1, AC080188.1, USP49, AARD, FLOT2, ATF6, CYBRD1, AC073957.1, UBE2H, RN7SL623P,
KIF2A, ENSG00000267265, CDC16, BANK1, ARPC5L, TMEM42, GLTPD2, VGLL3, DYNC1LI2, MYBPH, ENSG00000269516, ENSG00000272931, ENSG00000229498, MTMR10, AL117328.2, PPM1A, PRSS48, DOK4, GPR158, ENSG00000253394, CTBP1-DT, RHOBTB3, SLC35G2, AC145207.7, ZNF592,
MIR3936, AC125603.1, ENSG00000255045, LRPAP1, LAMP3, ENSG00000279227, LIMS2, NAXD-AS1, TBL3, AK9, AL121987.1, FRMPD1, SPDYA, PYM1, FAT1, TWSG1, AC007463.1, SPHK1, ENSG00000256902, ZEB2, COL26A1, ENSG00000256028, AC104123.1, PPIH, ENSG00000237782,
LRRC46, RNU1-22P, SAXO3, ENSG00000260927, SLC37A4, IKZF1, CASC2, GAD2, EDARADD, TARM1, SRD5A1, CFAP91, PANX2, SLC22A16, LAMC1, ACSM3, FBXL15, TFF1, HACD2, ZNF66, AGBL2, PPARA, RHOBTB2-AS1, AL355303.1, OPTN,
ENSG00000226912, SACS, RNF214, RCAN1, JMJD1C, HBM, HR, RPL21P2, ZFP36L2, CCDC187, CKAP2L, ZBTB11, TRABD2B, ENSG00000269547, ENSG00000258620, ENSG00000230621, ATP2B2, ENSG00000267737, ENSG00000252410, GATAD2A, PSD3, H3-3A, GFRA1, AC017083.1, H3P41,
AL592146.1, RNU6-951P, AC002094.4, AQP10, PCMTD1, OPN5, EFCAB6, FNDC3B, ENSG00000242791, ENSG00000277941, TLK2, MYO5B, CD53, KCNA2, AL591222.1, DCTN3, LRRC38, WEE2-AS1, AC010422.2, PARVA, LINC02709, ALG3, TRDV1, LOC107985532, UBXN2A,
ENSG00000257839, CERKL, PHF19, CREB3L3, ENSG00000199218, RSPO2, PEX14, KRT8, AGPS-DT, FAM86C2P, PDCD1LG2, AL513542.1, ENSG00000250496, H2AX, NEMF, PIK3C2G, SOX6, NOXO1, GBP2, ARHGAP23, ARPP21, ERBB4, GXYLT1P5, AC004080.1, WASHC3,
RIPK3, FAABTP, NOP56, MHENCR, AC002401.1, AL590666.1, RNF183, MIR4681, COMMD5P1, NDUFS5, ENSG00000232115, GTF2F2, AL109945.1, MSX1, LPAR5, KCNK17, TNFRSF13B, TBC1D8B, CCAR2, LOC100533667, ENSG00000261067, GRK4, ENSG00000260992, DECR2, RNU6-643P,
AL138899.1, CMTM3, PPA2, LMTK1, TPSD1, KNTC1, ENSG00000279933, PEDS1, CCDC175, AL050343.2, EPSTI1, ENSG00000170919, LINC01163, GDE1, ENSG00000148362, XDH, AC093512.1, TANK, HSPD1, TUT1, PIGN, SLIT3, HSBP1, CFAP298, SORL1,
RASGEF1C, ENSG00000225864, YLPM1, TOGARAM1, FIS1, SLC4A11, NOX1, LHPP, ENSG00000259943, ENSG00000228323, ACCS, RN7SL600P, SLC51B, MIR4322, NXPE3, SYNRG, ENSG00000266236, TICRR, ATP6V1C2, RBM41, SLC16A10, AAK1, CXCL8, CATSPERG, IFI30,
RNU1-5P, SYT15B, LAYN, PKNOX1, IL12RB2, ZNF767P, GORASP2, RHAG, CUL1, CRB1, SPTSSA, MYO1A, GGTA1, STK17B, MRPL33, AL162171.1, CEP43, CEP57, VIM-AS1, SLC38A7, TBC1D31, ENSG00000225978, ENSG00000226853, DCBLD2, MFAP3,
AC012065.1, AC007991.3, CAPN14, IRF6, PTBP3, PKIG, AC051619.6, ATG9B, SP7, CMTM6, GCNT1, NUP93, FLJ13224, TNFSF11, CDK5RAP2, ZNF22-AS1, RASSF1, ENSG00000228933, ENSG00000280304, XYLT2, RNU6-387P, AC113189.3, AC025766.1, P4HA2-AS1, PCP2,
RFX2-AS1, ZNF254, ZNF180, ERH, ATPAF1, MLF2, TMEM183A, ENSG00000230690, ENSG00000234928, CLDN24, ENSG00000279476, RNU6-604P, ENSG00000272384, BICD1, SNTG2, SAP30BP-AS1, RNF144A, ZNF181, USP3, ZNF778-DT, PRRC2A, NDUFB5, INSL3, RNU7-13P, LYSET,
ASGR2, LOC100289230, AC024451.4, ENSG00000243243, NBPF15, AC006460.1, ENSG00000248235, ENSG00000272078, TBC1D14, HRK, ENSG00000269533, AC022001.2, MIPEPP3, KLF7, PFN3, ZBTB37, PFKL, KRTCAP3, LINC02259, SIRT7, CAPN15, BCL11B, ENSG00000133961, NLRP7, ENSG00000243993,
TINCR, ENSG00000267120, DPEP3, CIBAR1-DT, CNOT11, MFSD2B, LRSAM1, DLX2-DT, RAB11A, MRNIP, CORO7-PAM16, ARL6IP6, PFKFB4, ENSG00000264443, ENSG00000248740, FCAMR, SRF, IGKC, PRICKLE2-DT, XPR1, ACTN3, AC011445.2, TCIM, ESAM-AS1, BEND3,
JAG1, THEM6, AC092535.4, ASF1A, ENSG00000255966, PIMREG, TBC1D1, ENSG00000159239, KCND1, DYNC1LI2-DT, TUBB, ENSG00000227938, AKNA, ENSG00000273432, ENSG00000275038, CLDN3, SDCCAG8, ENSG00000272459, IRAK1, ENSG00000254552, STON1-GTF2A1L, GRM8, MYL6B-AS1, TEKT2, KLHDC7B,
CPAP, AC111194.1, PHF23, CRYZL2P-SEC16B, STK38, MTCH2, AC083880.1, CARHSP1-DT, RETN, NUP37, MIR1288, ZNF875, ENSG00000258086, RAET1L, ZC3H7B, AL360270.3, GRN, AC010997.5, MACC1, ENSG00000279877, NOB1, SIRT1, RASSF2, ENSG00000254733, MIR3678,
METTL6, PAOX, TH2LCRR, ITGA8, CNPPD1, LOC105370777, CFAP184, KCTD10, RNU6-327P, ENSG00000272619, AC084036.1, ADGRL3, AC004241.4, ENSG00000203441, SLC16A13, MARVELD1, GNAQ, ZNF736, PRKN, FCF1P3, C2CD3, ZSCAN9, NFE2L1, AC100791.1, ZBTB2,
RNF2, FJX1, CKS2, SIPA1, ENSG00000269054, THOC6, CHRM1-AS1, ABI3BP, MAN2B1, SNRPF-DT, OXSM, ZNF790-AS1, NUP88, AC079070.1, TMEM170A, NSA2, MSTO1, DRAM1-AS1, MT-TS2, CDC7, NUP50, ENSG00000242073, CLDN19, FAM163B, PCK2,
CDK15, MAP7D3, ARPC1B, AC026202.2, PTPN1, POPDC3, PPP1R14C, KDM8, LOC105375635, SLC26A8, ENSG00000235988, SETX, PIP5K1C, ENSG00000283563, CACFD1, LLGL1, LINC02009, PPP3CA-DT, RMP24, VSIG2, ENSG00000273015, NAV2-AS3, ENSG00000244541, GOLGA4-AS1, XYLB,
ENSG00000254244, ENSG00000259738, RPL27A, TPRG1L, CFAP36, BRMS1L, ZNF441, ACBD4, GPHRA, ERN1, CHRNA5, HTR1A, EFTUD2, DNASE2, BCL2L12, ENSG00000218180, TM4SF1-AS1, GSTO1, HLCS, GOLM2, ATP13A3, AL139035.1, DEPDC5, TIMM23, GOT1,
C6orf141, ENSG00000280530, SLC25A13, NDUFAF7, CHCHD1, STPG1, POLR1B, CYP26A1, C9orf40, ENSG00000234713, AC092757.2, TUB, LINC01126, TMEM14B-DT, PTP4A1, STARD3, PWWP2B, SNRPA1-DT, MST1L, AC010201.1, ZNF221, RPL10A, LMTK3, NBPF11, ENSG00000277469,
MIR3189, LINC00939, ENSG00000261002, TTI1, ENSG00000235785, ZDHHC14, SYT9, E2F7, ENSG00000245156, CEMP1, NOP14, AC005759.1, SPATA1, S100A7A, CAMKV, DSG2, DNAJC13, C16orf46, KLHL11, MIR3646, H2BC14, NAGK, GLIS2-AS1, RASL10B, DBF4B,
TPCN1, CDKN3, ENSG00000229590, TMEM263-DT, ZNF251, BAZ1A, LOC102724159, AC131254.2, ENSG00000279489, ENSG00000255159, SP9, SLC25A15, AC012409.1, PWP1, FAM219A, ADAM19, NSDHL, PTPN22, RTP4, ZNF833P, ENSG00000236008, AC012409.4, AGBL5, VRK2, ENSG00000280987,
CENPQ, ACTR6, ENSG00000213594, HNRNPU, SPAG17, ZNF337, DHCR24, IQGAP1, ENSG00000214264, SLC17A1, AC117473.1, ABCD1, NDEL1, RNU2-6P, HMGB1P50, LINC00327, RNF11, ZNF408, NQO1-DT, ENSG00000253819, DRC9, MIR199A2, DELEC1, AC021739.2, ENSG00000225193,
ANKRD20A5P, ENSG00000279340, LOC124902860, LARP7, KCNMB3, HERC3, HMGB3P4, CBR4, ENSG00000275254, UBE4A, TMEM253, EMX2, NPIPB2, GRIK5, MIR933, MAPKAPK5, EIF3E, LINC01909, EOMES, ENSG00000226041, SENP1, EIF5A2, PRCP, ZNF629, CHTOP,
RNA5SP482, DCAF17, ZNF737, ENSG00000268804, ENSG00000234350, MTMR3, USP16, CES2, PTK2B, PDZRN3, PALMD, ENSG00000234494, ENSG00000277782, ENSG00000250507, ENSG00000213770, ADGRL2, ZNF286A, ENSG00000280138, POFUT3, IL17D, TRPC4AP, ASB16-AS1, AFG1L, NHEJ1, TNFSF14,
ENSG00000266929, NEURL3, ENSG00000273586, NR1I3, RPL7P12, RPS9, DTX3L, THOC2, DDX59-AS1, TTYH2, RAB7A, MIR548F1, ENSG00000249096, RPL24, CANX, AL355483.1, KDM4D, DLX5, NDUFV2, HSPA8, MICOS10-DT, ENSG00000240416, LYST, ENSG00000227248, CTSL,
AP000763.4, NFYA, SKA3, KLF11, CERS4, TAX1BP3, RAPGEF6, SOWAHC, GAL, TRPM8, ENSG00000254638, IFT25, ATF7-NPFF, CTNNBIP1, ENSG00000264345, AC027307.1, AL512625.2, CLDND1-AS1, AVPR1B-DT, RAPGEF5, CENPN, CREBBP, ZNF385D-AS2, BTN2A2, OAS3,
CDH2, XRN2, PHLDA1-AS1, PPFIA2, H2AC16, TSPAN31, AZU1, LOC102723834, DGCR5-1, ENSG00000223396, ENSG00000242759, EDIL3-DT, ENSG00000266149, PPM1H, NALCN-AS1, AC040977.1, SNORD13, ZNF552, AGO2, HAUS6, EIF1B, MAPK11, COG1, ALAD, SUCLA2-AS1,
MYG1, AC074327.1, SNORD42B, CIMIP4, GPT2, ENSG00000215878, LINC02241, MIR619, MIR1208, TTF2, GALNT15, EEF1A1P45, RAD1, PMEPA1, DNAI7, TIPE2, AC011473.3, AC009163.7, DDX17, CNRIP1, AMT, AC009365.4, DPP6, RNA5SP532, ENSG00000224441,
HCG9, COPB2, IGLV3-16, WNT10B, NPLOC4, UNC5B, GFI1, THAP3, MYEF2, LOC105369147, ENSG00000230955, TMEM33, ALLC, AGPS, PTGES3L, SURF2, ENSG00000245910, USP37, NBEA, F8, KDM5B, DPH2, S100A12, CR2, POU4F1,
AC104985.1, PLOD3, RNA5SP75, MIR4790, CHID1, LSM6, AC087276.2, GIPC3, EFR3A, POTEF, STX1B, CCDC91, FPGT, LINC02098, CLIC3, LNCMB1, ENSG00000273179, DDX50, AP003392.4, AL513122.2, ENSG00000239332, SELENOO, CFL2, LRATD2, AC093904.1,
MPHOSPH6, EIF2B5, ENSG00000278013, RNPEP, PYROXD2, ATP8B3, H2BC13, NUMA1-AS1, PIRAT1, MARK2P19, SNRNP48, PHF7, SLC18A2-AS1, TJP2, MIDEAS-AS1, ENSG00000262962, PLEKHG7, ENSG00000231381, AC103740.2, ENSG00000282897, CSNK1A1, ENSG00000242142, COA6, ENSG00000259669, ENSG00000265293,
KRTAP12-4, YPEL1, LOC105373974, BICRAL, CACNA2D1, CLTB, TSPOAP1-AS1, LOC105376588, RNU6-1216P, ENSG00000231398, TRDV2, NCK1-DT, NSUN6, ALDH6A1, DEPDC7, PTGR2, AC107373.2, COPE, LINC02029, ENSG00000226570, RP9, PHAX, ENSG00000271618, CREG2, AC008440.3,
SHROOM1, PRRC2B, SPEG, FCER1A, ARMCX5-GPRASP2, MT-TY, RPS17P6, LSS, FAM186A, ENOX2, ZKSCAN8, CBY1, NRN1L, VIL1, CPA4, RPSAP52, CASKIN2, TSPAN1, ENSG00000277715, GNAI3, RPS15AP1, ZNF606-AS1, SMC2, Z99943.1, SEC16A,
ASB2, ARHGEF40, LRTM2, SRGAP1, ADSL, RNU6-188P, LOC107985688, CD276, ENSG00000231154, AC008808.2, EBF4, SGTB, MAST4, RAB12, KLF16, ENSG00000229140, DNAJB12, LOC100996660, NPAS2, LINC01625, ENSG00000231840, CLEC2B, MAML2, ECHDC1, CAP2,
RGPD8, ENSG00000225302, B4GALT2, CLN8-AS1, SRP19, RN7SL413P, ENSG00000262920, TMEM236, Z83851.2, AC114489.1, SMPD3, UBA7, GDI2, SLC35A2, ZIC2, AC104187.1, ALKAL2, SHD, PPP4R2, IARS1, LMF1, LINC02950, AC090912.3, AC034102.6, ENSG00000233275,
ARL15, PHKA2, RCC2, ENSG00000255949, INPP5A, FANK1, ENSG00000256237, ISL1-DT, NEDD8, ASB8, ZNF525, MBOAT4, UBE2V1, APBB1, ENSG00000258569, HK1, SMTNL2, ENSG00000274760, ENSG00000250159, LSM10, DSN1, ENSG00000235665, SLC1A1, TNFSF15, HRH3,
ENSG00000259953, GOLGA3, WRAP73, PHKG2, ENSG00000248515, AL445685.1, TASOR, BOLA3, SOX13, STUB1, TOX4, ENSG00000229862, MIR4685, PEX16, CALCRL, SOX2, HOMEZ, TTC7B-AS1, AC093152.1, TRIM39-RPP21, NEURL2, ENSG00000280217, MIR100HG, ZBTB11-AS1, CHIT1,
SGMS1, EMC2, BCL9, ITGB8, THUMPD2, CHRAC1, CXXC1, AKAP10, NR1I2, ROBO3, MMD, ENSG00000232787, RADX, LOC124905068, ZNF280B, SERPINB6, ENSG00000223782, FAM76A, AC018653.3, TFAP2E-AS1, LCN15, ARHGEF7-AS2, FAM174A-DT, ZNF670, SORL1-AS1,
TRIP10, LTC4S, SHFL, LINC01053, HDAC3, ENSG00000225806, AC073342.2, JAKMIP1-DT, ENSG00000225448, CACTIN-AS1, ZNF182, C8orf44, BTG3-AS1, RAB20, TXNL4B, UFD1-AS1, ADK, RIPPLY2, AC242842.1, FP565171.1, COX7C, YIF1B, SFMBT2, SMARCD2, DUSP12,
EHMT1, MRGBP, SNRK, MRPS26, CYP1B1-AS1, AC138466.1, NQO2, CCDC177, ENSG00000251131, TET1, RNVU1-27, SPECC1L, ATG16L2, H2AC13, TPI1P2, SPINK4, PIK3C2A, TEDC1, RN7SKP276, ZNF576, ENSG00000276141, SCO1, TUBA1C, RARS1, PDGFB,
ENSG00000223935, SPATC1, C12orf75, HMGN5, NOX4, ATL3, DUSP6, GDF9, KATNAL1, ITIH5, Z93241.1, ENSG00000251445, MIR106B, ZNF547, YBX2, CAV2, SLC35C1, PRKAR1B, CRTAC1, AC098850.2, ENSG00000260526, G6PC3, H2BC10, ENSG00000255267, IQSEC2,
GSN-AS1, AC011995.1, ENSG00000255050, LINC03051, ALMS1, GATM, LINC01255, C1QTNF6, PDXDC2P, JHY, IFNAR2, STRC, ENSG00000253390, SLC25A17, FARS2-AS2, MYNN, ENSG00000232815, GDPGP1, MLLT10, RAD51C, FKBP5, PPEF1, ENSG00000241695, FBXO5, HS6ST3,
ARRDC2, NDFIP2-AS1, GSTM3, EIF4E1B, HSPA1A, TINAGL1, IL6ST, CIPC, IL1RAP, MIR5707, TMPRSS11F, ENSG00000268744, TIMM13, IQCF2, FGL2, CCL1, FOXJ3, ENSG00000233491, LINC01770, BIN2, GJB3, CCR5, DLGAP4-AS1, LRP4, ENSG00000256704,
TRPM6, SNORD26, AC018904.2, INTS2, KMT5C, CRY2, AKAP1-DT, ENSG00000253720, AOPEP, RTL8B, LOC124900535, REEP6, CNOT9, DPY19L2, CD3E, RNU6-560P, LINC01843, LRWD1, CYP3A51P, TMEM91, PARP6, ZBTB38, ENSG00000274075, ATXN1L, DPP9,
ZDHHC1, AC068790.2, ZC3H12A, COXFA4, ENSG00000263798, DOT1L, C11orf86, CCDC18, ITPKA, ENSG00000236514, ENSG00000255236, SLC38A1, SIRLNT, MCOLN2, ENSG00000235008, LOC124900311, EDEM1, AC243829.1, LGALS12, IRAG1-AS1, PSMF1, MAGED1, ZC3H11A, ENSG00000268564, NHLRC4,
RNF208, FPGT-TNNI3K, LRRC56, TRPT1, CARD14, PRKCB, CCDC87, ZCCHC9, KLHDC1, ENSG00000241383, ZNF93, KANSL2, ENSG00000259562, LINC02003, TBC1D15, LINC00473, CCDC122, SPINT1-AS1, AC068831.6, CDK20, ANKHD1-DT, SLC1A3, PXT1, SNORA10, MOB1A,
C19orf48P, KCNIP3, CD163L1, MRTFA, PYCR3, AC002310.4, PLA1A, WNT2B, ZNF438, AIFM2, MATCAP2, TRIOBP, FAM135A, PYCR1, LRRC37A6P, BRPF1, CFP, TM9SF1, CRIM1-DT, MTMR1, AC010504.1, AC093503.1, MAP1LC3B2, AL008718.2, TDRKH,
AC005540.1, ENSG00000260537, GAS6-DT, ZP3, AC018450.1, TP53I13, TRAF7, MT-TC, FAM89A, ENSG00000219891, ENSG00000280311, AC010907.2, ENSG00000233806, DEFB130D, AC006159.2, LOC105376314, TFEB, KLHL24, ENSG00000279048, AC009950.1, ZNF888, ENSG00000229539, ZFYVE27, C20orf203, ZNF446,
ENSG00000256004, CISD3, COQ3, SETMAR, ENSG00000277035, GAS6, ARF6, ENSG00000254454, MRPL53P1, ENSG00000255270, RPL28, GPD1L, ANKRD39, ENSG00000252839, MIDEAS, PLPPR1, CLYBL, GABPA, SMURF1, IGHV3-71, ENSG00000249112, CHGB, CDH17, MIER1, ENSG00000279576,
EML1, ENSG00000257681, NT5C3A, TCL1A, SOBP, SDHAP3, ENSG00000233352, AC117394.2, MTCO2P5, PSMA1, PYGB, ENSG00000268173, CEP120, SNRPG, TMEM38B, C12orf76, HUS1, ARHGAP24, PDCD4, ENSG00000233098, GMEB2, TLK1, CD81-AS1, SRPK2, ERAP1,
MTA1-DT, CLASP2, AL031432.3, H2AC4, SNHG1, MLXIPL, AC022364.1, IGHV1-18, TEX19, ARID5A, COPS5, AC090589.2, FCER2, HNRNPA2B1, LOC107986837, PRRG3, LINC00484, CTNNA2, FIGN, BIRC5, NPTXR, ZNF429, LIMK2, AC010542.2, MIR589,
VRTN, ENSG00000271698, AK6, MT-TI, LINC02882, IQCH, ZNRF3-AS1, DPY19L3-DT, NOP53, ENSG00000260093, C20orf141, AL161640.1, PIK3R1, CNN2, AP001099.1, DEDD2, CEBPZOS, LIFR, CEP63, ABCG2, POGLUT3, ENSG00000256948, LL0XNC01-250H12.3, AF064860.1, NEUROG1,
ENSG00000269580, RCBTB1, ENSG00000215156, FBXO28, SPOCK2, DNM1P46, VPS33B, LEP, RAI1, SAMD4B, XPNPEP3, HSDL2, ENSG00000233203, AL136376.1, SUGP2, AL023693.1, RNVU1-6, ARL8BP1, JADE3, AC127002.2, NEUROD1, ENSG00000251999, SASS6, CLEC4G, ENSG00000255182,
ENSG00000260352, HSD52, LINC02873, MIR602, RAB3A, CKAP4, TUBGCP4, AL009181.1, HABP2, USP36, AC123595.1, C4BPB, NDUFA5P3, CTSA, KANSL1, KIF13A, FAM178B, CDC37, RGS10, ESRP2, AC113418.1, RNU2-17P, WDTC1, ZSWIM6, DNAJB9,
NPPC, ALDH7A1, ARHGEF4-AS1, ENSG00000234282, PIGL, FBXO21, NDUFA3, VWA2, ENSG00000271784, SUGT1, INSYN1, AL360012.1, CNIH1, ENSG00000264659, PGPEP1, ENSG00000213707, AC004053.1, MED25, ENSG00000244649, WRN, KDELR3, OCLN, SRRM2, RPL7AP80, ENSG00000281741,
TEX46, PPM1K-DT, SGK2, ENSG00000218996, ELMO1, BRCA2, SMC3, ENSG00000272679, AC074212.1, PLEKHH2, RASGEF1B, COPS4, MAP3K2-DT, NUP205, VPS25, ENSG00000276771, CD300LF, OS9, DCAF12, ENSG00000225585, PTPN23, CIMIP5, ENSG00000272869, ENSG00000278388, PRDM12,
AC005726.1, TK2, TMEM123-DT, RNU6-752P, ENSG00000264920, ENSG00000269968, TMEM245, FZD8, SRRM2-AS1, CCDC24, FAM184A, OPA3, ZNF524, NIPBL, LOC124907725, REXO2, HDAC4-AS1, ITPR3, TSNAX-DT, ENSG00000270149, PRPF38A, ENSG00000267173, ELOVL4, DNAJC6, CYFIP1,
SLC34A1, ENSG00000273129, ENSG00000243501, ENSG00000232202, MIR7974, MIR4441, UBE2F, RANBP3-DT, FRMD6, TBX6, NDUFV3, DGKB, FGFR1, TG, COL9A2, GOLGA1, TCF25, RNY4P10, TRIM55, ENSG00000237193, LRP4-AS1, UTP18, TGFBI, EXT1, RINL,
DHRS7B, E4F1, OLFM2, H1-0, ZNF253, ZNF638, WBP2, SELENOW, VRK3, RMND1, SLFN5, RALGDS, ENSG00000247381, NMNAT1, MYL12-AS1, CXXC1P1, SVOP, EIF3K, ZNF700, CEP131, AC068675.1, LINC00562, KLF2-DT, GREP1, TCP1,
TSKU, UBOX5-AS1, CD27-AS1, ENSG00000271335, PRICKLE1, LOC112268198, IGLV3-9, LINC02240, MAL, ASH1L, MYO5C, AC097461.1, NAAA, MEF2C, SLC10A4, ENSG00000264860, LIN7B, AL356488.2, ITGB1BP2, PRKRIP1, ARHGAP17, ENSG00000248751, ENSG00000272657, GMFG, MTCO3P12,
ENSG00000236953, CDH4-AS2, ENSG00000267654, LDHD, NTAQ1, DAPK2, ENSG00000255326, AL451069.2, PPP1R13L, AP001596.1, ARHGAP20, AP4M1, CFAP157, FBXL12, TMEM223, CHST10, ENSG00000234690, GPR18, ENSG00000258653, LINC01637, AC004870.4, ENSG00000133808, ENSG00000278965, ELP2, RBL1,
RFC1, HSD17B8, ANAPC5, STEAP4, ENSG00000235734, NME1-NME2, BOP1, MIR17HG, RCSD1, ENSG00000279065, TOMM20L, NHERF1, CCDC102B, LENG9, FGF13, SIPA1L1-AS1, SALL1, ENSG00000273270, HNF1A, TNS2-AS1, ENSG00000225216, ENSG00000273062, CYB561D1, LCN12, ELL3,
ENSG00000245261, KCNH6, MEI1, LOC105372321, MET, TUBGCP2, MRPS9-AS1, PLAC9, LINC03009, DLG3, ENSG00000279368, HNRNPA3, FOXC1, ACVR1B, FAM133B, AC104532.2, C5orf63, RGL2, ACAD11, AC091588.1, AC099508.1, SORBS2-AS1, CDC5L, MLEC, PAICS,
ENSG00000267827, MID1IP1, ILDR2, ZNF652, IL5RA, KRABD4, GFAP, CYTL1, PRPF6, FSTL3, MRM2, ZFAND1, ENSG00000254607, ENSG00000198106, EVPL, MEX3A, PIGX, ENSG00000273331, ENSG00000230612, ADGRD1, FGFRL1, EXOC6, CDC42, LTA4H, HPS1,
TNRC18, AC019131.1, AC105219.2, TLE1-DT, ENSG00000227110, ODF2, ANO7, LINC02272, HACL1, TBC1D10A, SLC60A1, CHIC1, CFAP161, AC079174.1, CABP1-DT, USP31, ENSG00000244061, ZNF56P, GOLT1B, LINC01011, ENSG00000188459, TRIM17, LOC105371734, NKAPP1, CLNS1A,
EZH1, LRRC40, ABTB3, RPL7AP4, ENSG00000271484, MRFAP1, ABITRAM, DHRS3, FBXO32, ZMYND8, HNRNPA0, NLE1, LINC01591, ENSG00000226314, IGKV4-1, PLPP3, MICAL2, ENSG00000276302, CRPPA, LOXL1, AP1M2, GAR1, FAM110B, LINC00494, CRYGEP,
ENSG00000186448, TXNDC5, PIAS4, ENSG00000250195, ENSG00000248587, ZSCAN25, ENSG00000254779, ZNF431, RPS15AP29, MELTF-AS1, F7, CD40, IGLV3-22, EBP, LOC112268270, C6orf58, ENSG00000203363, CR559946.1, SCML2P1, NBR1, RBFA, RN7SKP141, TDRD9, DDIT4-AS1, MAD1L1,
RBBP6, RFXAP, ENSG00000261793, LINC01339, PCNA, ENSG00000267292, ENSG00000257327, ENSG00000262670, ENSG00000233902, ASAP1, RNU6-316P, HMCN2, AC112907.1, CCDC186, SS18, AC124067.2, COPG2, MIR345, STAC3, CLEC10A, CISH, SPATS2, TRA2B, ARHGDIA, ENSG00000242908,
POU6F1, FN3KRP, NOP10, COPG1, BTD, PINLYP, TNF, ENSG00000237352, PKIA, PRKCA, SLC7A6, MIR4692, ENSG00000281548, AC008686.1, AC091180.3, ENSG00000274547, MCF2L2, COX6A1, ENSG00000250692, KCNC4, GAS7, RBM8A, ZNF511-PRAP1, PSRC1, HJV,
ENSG00000230834, ENSG00000227910, IFT54, ENSG00000280153, RER1, PLCL1, RFWD3, ORMDL1, S100A4, CD19, APOL6, MCM5, MIR5588, ADA, AC108488.1, AC005920.1, AL133396.2, AC025283.2, COG5, THBS4, SH2B3, PALS1, LRRC58, MT-TG, LINC02800,
SSPN, CLPTM1L, KRT18P16, PCSK6-AS1, MMP25, LSM14B, ENSG00000125695, AC011445.1, SIGLEC8, ORMDL2, RAB6D, ENSG00000197582, ENSG00000266501, LIMD1, KRIT1, IRF9, BRI3BP, SMS, HDAC11-AS1, ENSG00000226659, CD80, PDGFRA, MTFP1, KCNK9, AC020910.5,
KCNQ1OT1, ENSG00000258774, ENSG00000257847, HSF1, ENSG00000239719, STK40, CCNI, SAXO5, ZNF620, PQBP1, MALRD1-AS1, NPL, LINC-PINT, ENSG00000279620, ENSG00000280432, HOXD11, GABARAPL1, DDX52, ITM2A, IL15, TRAV3, SPAG16, BTBD2, DEFB130C, TSC22D2,
ZNF704, ERV3-1, LINC00574, AC145285.3, GUCY1A1, IGFBP2, LOC124906348, LINC02179, ENSG00000258072, MIR4466, DCDC1, LINC01322, PCNP, AC067750.1, ACOT11, TM9SF4, PTER, MIR550B1, TRMT61B, DUSP15, ENSG00000242735, CDH10, GTF2IP12, IL23A, ENSG00000238224,
TAS1R1, SRP72, EFL1, PCOLCE-AS1, ENSG00000211513, TTC9C, UBOX5, NPHP1, AP001046.1, DBT, ZNF738, MIRLET7I, LINC01876, TMT1B, LILRA1, MLST8, MEG3, SERPINB9, TNFAIP1, SLC4A8, ADAM23, BAG5, AC016735.1, HNRNPH2, ATP6AP2,
EAF1, LMO2, FHIP1A-DT, MBD4, ENO1-AS1, ENSG00000275634, DES, RN7SL446P, ZNF225, OLFML2A, TBX18-AS1, NKX6-2, RTTN, MPP2, MPV17L2, SLC45A3, MIR4505, MAFK, AATBC, LINC01003, ENSG00000270607, SIAE, PSMC6, ILDR1, MIR4519,
AL121578.3, NSMF, TMEM147-AS1, ZNF354C, ENSG00000277511, INPP5F, GCHFR, SNORA78, HES2, NT5C3B, ASB6, NOA1, SUPT7L, BRICD5, LOC400347, ENSG00000283321, SNAP91, QNG1, HECTD3, ATOH1, ENSG00000224208, SCAF1, ENSG00000279617, AC007881.2, MYCBP2,
PRPH, MIR7702, TNS3, RPL13AP11, AIF1L, C7orf57, LINC01508, AC000403.1, COX7A2, AC087292.1, LACTB, ENSG00000226213, NOXA1, ENSG00000243766, AP5S1, AC084781.2, HCG22, ANXA9, KCNB1, UBTD2, C9, LOC105372165, HTR2B, GRB7, ENSG00000250222,
TAB1, AC087289.5, PLEKHG4B, PXK, CSGALNACT2-DT, ENSG00000237945, HVCN1, ACAA2P1, ZNF586, AL603840.1, MXRA8, ENTR1, GFOD3P, TTC23L, FLJ38576, NAA60, ISM2, AGO4, MIR550A2, NFKBIB, NARS1, SLC17A9, TNFSF4, TTC24, FBXO31

Factor: TCF12 (transcription factor 12)
